# dorsal/ventral pattern formation

Organism: Homo sapiens
Source: Harmonizome dataset GO Biological Process Annotations 2023
Set type: biological process
Association: gene-biological process associations from curated gene annotations
Measurement: association by literature curation

The regionalization process in which the areas along the dorsal/ventral axis are established that will lead to differences in cell differentiation. The dorsal/ventral axis is defined by a line that runs orthogonal to both the anterior/posterior and left/right axes. The dorsal end is defined by the upper or back side of an organism. The ventral end is defined by the lower or front side of an organism. (Gene Ontology, GO_0009953)

Genes (28):
ACVR1, ACVRL1, ANKS1B, BMP1, BMPR1A, BMPR1B, CER1, CHRD, DSCAML1, FBXL15, FGF8, GLI2, GREM1, HOXA11, HOXD11, LHX1, LMX1B, MDFI, NBL1, NOG, PTCH1, SFRP1, SHH, SIX3, TBX20,
TLL1, TLL2, WNT8B

Link: http://amigo.geneontology.org/amigo/term/GO_0009953
